TG(24:0/20:2n6/14:1(9Z))
Homo sapiens, Harmonizome dataset HMDB Metabolites of Enzymes

Link: http://www.hmdb.ca/metabolites/HMDB47414
Set type: metabolite
Association: protein-metabolite associations by manual literature curation
Measurement: association by literature curation

Genes (34):
- APOA1 (apolipoprotein A1)
- APOA4 (apolipoprotein A4)
- APOA5 (apolipoprotein A5)
- APOB (apolipoprotein B)
- APOC3 (apolipoprotein C3)
- APOE (apolipoprotein E)
- CD36 (CD36 molecule (CD36 blood group))
- CEL (carboxyl ester lipase)
- CES1 (carboxylesterase 1)
- CETP (cholesteryl ester transfer protein)
- CPT1A (carnitine palmitoyltransferase 1A)
- CPT1B (carnitine palmitoyltransferase 1B)
- CPT2 (carnitine palmitoyltransferase 2)
- DGAT1 (diacylglycerol O-acyltransferase 1)
- DGAT2 (diacylglycerol O-acyltransferase 2)
- LIPA (lipase A, lysosomal acid type)
- LIPC (lipase C, hepatic type)
- LIPE (lipase E, hormone sensitive type)
- LIPF (lipase F, gastric type)
- LIPG (lipase G, endothelial type)
- LPL (lipoprotein lipase)
- MGLL (monoglyceride lipase)
- MOGAT1 (monoacylglycerol O-acyltransferase 1)
- MOGAT2 (monoacylglycerol O-acyltransferase 2)
- MOGAT3 (monoacylglycerol O-acyltransferase 3)
- MTTP (microsomal triglyceride transfer protein)
- P4HB (prolyl 4-hydroxylase subunit beta)
- PLB1 (phospholipase B1)
- PNLIP (pancreatic lipase)
- PNLIPRP1 (pancreatic lipase related protein 1)
- PNLIPRP2 (pancreatic lipase related protein 2 (gene/pseudogene))
- PNPLA3 (patatin like domain 3, 1-acylglycerol-3-phosphate O-acyltransferase)
- PNPLA4 (patatin like domain 4, phospholipase and triacylglycerol lipase)
- SLC27A1 (solute carrier family 27 member 1)
